# polycystic ovary syndrome

Organism: Xenopus laevis
Source: Alliance of Genome Resources disease annotations
Evidence codes: IEA electronic annotation

An ovarian dysfunction that is characterized by hyperandrogenism, polycystic ovaries, hirsutism, oligomenorrhea or amenorrhea, anovulation and excessive body weight.

Associated genes (31):
- adipoq.L (adiponectin, C1Q and collagen domain containing L homeolog): marker via orthology, IEA based on ADIPOQ (Hsa)
- adipoq.S (adiponectin, C1Q and collagen domain containing S homeolog): marker via orthology, IEA based on ADIPOQ (Hsa)
- amh.L (anti-Mullerian hormone L homeolog): marker via orthology, IEA based on AMH (Hsa)
- amh.S (anti-Mullerian hormone S homeolog): marker via orthology, IEA based on AMH (Hsa)
- ar.L (androgen receptor L homeolog): implicated via orthology, IEA based on AR (Hsa)
- capn10.L (calpain 10 L homeolog): implicated via orthology, IEA based on CAPN10 (Hsa)
- comt.2.S (catechol-O-methyltransferase gene 2 S homeolog): marker via orthology, IEA based on COMT (Hsa)
- comt.L (catechol-O-methyltransferase L homeolog): marker via orthology, IEA based on COMT (Hsa)
- comt.S (catechol-O-methyltransferase S homeolog): marker via orthology, IEA based on COMT (Hsa)
- cyp17a1.L (cytochrome P450 family 17 subfamily A member 1 L homeolog): marker via orthology, IEA based on CYP17A1 (Hsa)
- cyp19a1.L (cytochrome P450 family 19 subfamily A member 1 L homeolog): implicated via orthology, IEA based on CYP19A1 (Hsa)
- cyp1a1.L (cytochrome P450 family 1 subfamily A member 1 L homeolog): implicated via orthology, IEA based on CYP1A1 (Hsa)
- cyp1a1.S (cytochrome P450 family 1 subfamily A member 1 S homeolog): implicated via orthology, IEA based on CYP1A1 (Hsa)
- fst.L (follistatin L homeolog): implicated via orthology, IEA based on FST (Hsa)
- fst.S (follistatin S homeolog): implicated via orthology, IEA based on FST (Hsa)
- gip.L (gastric inhibitory polypeptide L homeolog): marker via orthology, IEA based on GIP (Hsa)
- gip.S (gastric inhibitory polypeptide S homeolog): marker via orthology, IEA based on GIP (Hsa)
- igf1.L (insulin like growth factor 1 L homeolog): marker via orthology, IEA based on IGF1 (Hsa)
- igf1.S (insulin like growth factor 1 S homeolog): marker via orthology, IEA based on IGF1 (Hsa)
- ncoa4.L (nuclear receptor coactivator 4 L homeolog): marker via orthology, IEA based on NCOA4 (Hsa)
- ncoa4.S (nuclear receptor coactivator 4 S homeolog): marker via orthology, IEA based on NCOA4 (Hsa)
- ngf.L (nerve growth factor L homeolog): implicated via orthology, IEA based on NGF (Hsa)
- ngf.S (nerve growth factor S homeolog): implicated via orthology, IEA based on NGF (Hsa)
- pecam1.L (platelet and endothelial cell adhesion molecule 1 L homeolog): marker via orthology, IEA based on PECAM1 (Hsa)
- pecam1.S (platelet and endothelial cell adhesion molecule 1 S homeolog): marker via orthology, IEA based on PECAM1 (Hsa)
- serpine1.L (serpin peptidase inhibitor, clade E (nexin, plasminogen activator inhibitor type 1), member 1 L homeolog): marker via orthology, IEA based on SERPINE1 (Hsa)
- serpine1.S (serpin peptidase inhibitor, clade E (nexin, plasminogen activator inhibitor type 1), member 1 S homeolog): marker via orthology, IEA based on SERPINE1 (Hsa)
- vdr.L (vitamin D receptor L homeolog): implicated via orthology, IEA based on VDR (Hsa)
- vdr.S (vitamin D receptor S homeolog): implicated via orthology, IEA based on VDR (Hsa)
- vegfa.L (vascular endothelial growth factor A L homeolog): marker via orthology, IEA based on VEGFA (Hsa)
- vegfa.S (vascular endothelial growth factor A S homeolog): marker via orthology, IEA based on VEGFA (Hsa)

Identifier: DOID:11612
Synonyms: hyperandrogenemia; multicystic ovaries; PCO; PCO1; PCOS; PCOS1
Parent terms: is a ovarian dysfunction; is a syndrome; is a ovarian cyst
